Organism: Homo sapiens
Source: UniBind robust binding sites (part 1 of 2)
Method: ChIP-seq peaks with a well-placed motif match, within 1000 bases of a transcription start site; from most of the collection's experiments

Genes with a site, most supported first (2991):
ENSG00000203804, ENSG00000289457, IRF9, TRIM69, ICAM1, BST2, BISPR, RNA5SP146, AC092944.1, IRF2, IRF2-DT, AC099343.4, LOC107984948, CSF1, AIM2, TMCC2, IRF7, DHH-AS1, IFI27, WARS1, WDR25, UBR1, LINC00921, ENSG00000290183, CD33,
RSAD2, CMPK2, NMI, SP110, CABLES2, DYRK1A, APOL6, PROS1, PARP9, DTX3L, PARP14, ENSG00000250129, IRF1, HLA-E, PSMB9, TAP1, NCOA7, ZC3HAV1, HNRNPR, SERINC2, GCLM, ADAR, MUC1, SLC25A44, NUF2,
RGS5, LOC127814295, TOR1AIP1, AL353708.3, ENSG00000271220, HNRNPF, HK1, NDST2, ENSG00000272916, IFIT3, IFITM1, B3GAT3, ENSG00000290057, DPAGT1, ENSG00000289124, IPO8, AC012673.1, HELB, RPL9P24, ENSG00000257221, ARPC3, EPSTI1, ZNF410, BTBD1, MIR4515,
SMG1, ENSG00000260352, UBFD1, EARS2, ENSG00000205534, ENSG00000279583, NLRC5, VPS9D1, SPATA22, IFI35, TMX3, ZNF181, AC020910.5, LSR, ZNF223, NR1H2, TAF1B, SNX17, MTHFD2, MITD1, MRPL30, SCN9A, HIBCH, AC122136.1, ZFAS1,
SNORD12C, ENSG00000274760, LINC01270, LOC105372738, MX1, CRKL, APOL4, ENSG00000186448, ENSG00000233509, PLSCR1, ELF2, RAD1, BRIX1, ANXA2R, CREBRF, PHYKPL, ZFP62, NUP153, ENSG00000272269, RFC2, LINC02577, GSTK1, SPIDR, GSDMD, ENSG00000279073,
PGK1, CLIC2, ISG15, AL645608.1, LINC01342, AURKAIP1, AL139246.5, PEX14, MIIP, RNF186, ENSG00000289452, IFI6, MED18, THRAP3, LOC105378842, RSBN1, AL137856.1, VPS45, ENSG00000285184, TARS2, RN7SL473P, PSMB4, LAMTOR2, TMEM79, SMG5,
RABGAP1L, KIAA0040, TOR3A, ENSG00000289573, AL513303.1, PRKCQ-AS1, VIM, PRTFDC1, ENSG00000285859, ACBD5, AL160291.1, ENSG00000226659, IFIT1, FRA10AC1, ENTPD1-AS1, CASP7, IFITM3, TRIM6, TRIM6-TRIM34, SMPD1, UEVLD, PLAAT4, BATF2, VPS51, NEAT1,
POLD4, NDUFV1, NDUFV1-DT, AP003385.3, NNMT, HINFP, DDX25, PUS3, C1S, C1RL, C1RL-AS1, LINC02366, KCNJ8, DDX23, AAAS, IKZF4, LOC105369187, ENSG00000257818, CFAP54, ORAI1, LOC105370047, BRI3BP, IPO4, AL136295.17, ENSG00000288610,
INO80, RAB27A, AC018926.2, DENND4A, STOML1, PML, HAPLN3, SEMA4B, GDPGP1, CIB1, ENSG00000284626, UNC45A, CHD2, MIR3175, LOC124900372, SMG1P3, ENSG00000291073, PRRT2, ENSG00000238045, ENSG00000280893, ABCC11, LINC02128, GINS3, AC009118.2, TERF2,
DRC4, ENSG00000288748, ENSG00000288929, ENSG00000277511, SLFN12L, MIR4734, AC006449.6, PSMB3, PSMD3, STAT3, DHX8, SOCS3, SOCS3-DT, ENSG00000289922, LGALS3BP, TEX19, PTPN2, ENSG00000279354, ENSG00000267764, KDSR, KDSR-DT, GNA15-DT, LRG1, ENSG00000267385, MARCHF2,
RTBDN, DNAJB1, SSBP4, C19orf12, ENSG00000289030, IGFLR1, ENSG00000288919, COQ8B, AXL, AP2S1, CCDC9, AC008532.1, NAPA, IZUMO1, NUCB1, VRK3, ZNF473, NOL10, RN7SL832P, MIR3681HG, ENSG00000290030, SMC6, GEN1, NCOA1, EIF2AK2,
SPTBN1, RPS27A, CLHC1, PNPT1, SNRNP27, TEX261, LOC105374796, TMSB10, IL18RAP, TMEM87B, AC093675.1, ENSG00000288524, IFIH1, GCA, HAT1, WIPF1, GTF3C3, HSPE1, HSPD1, HSPE1-MOB4, CFLAR, ENSG00000234193, TRIP12, FBXO36, LINC00656,
EDEM2, ENSG00000235214, EIF6, TOP1, ZNFX1, ENSG00000277830, RIPOR3, AL355803.1, CFAP298, CFAP298-TCP10L, IFNAR2, IFNAR2-IL10RB, ENSG00000159216, ENSG00000234703, MORC3, AP000692.2, SLX9, LINC01547, USP18, TOP3B, APOL2, MAFF, TRMU, NBEAL2, CISH,
MAPKAPK3, DCP1A, FOXP1, ENSG00000270562, MRAS, PLSCR4, GFM1, THPO, ENSG00000289500, NCBP2, NCBP2AS2, RNU6-204P, LAP3, NUP54, ENSG00000286074, ALPK1, EXOSC9, ENSG00000288785, DDX60, MIR3945HG, TARS1, ENSG00000249572, RAI14, IL6ST, IL6ST-DT,
KIF2A, ENSG00000288643, GIN1, PPIP5K2, LINC02863, RARS1, RIPK1, ENSG00000272277, DTNBP1, DEK, GTF2H4, ENSG00000288473, MIR6721, CYB5R4, CEP162, MAN1A1, AL078600.1, ZNF3, AGFG2, NAMPT, PARP12, ACTR3C, LRRC61, ENSG00000188707, ERI1,
LONRF1, PBK, LOC100130612, MAK16, OSGIN2, STK3, ENSG00000253669, SLC25A32, DCAF13, MIR1205, JRK, ENSG00000291308, RIGI, TDRD7, AL512590.3, AL360268.1, PTGES2, PTGES2-DT, TRUB2, COQ4, RBM3, AC115618.1, CUL4B, ENSG00000225880, LINC01128,
ENSG00000230021, CDK11A, ENSG00000227775, PRKCZ, PRKCZ-DT, SKI, MORN1, RER1, PRXL2B, ENSG00000289610, WRAP73, ICMT-DT, ACOT7, PHF13, KLHL21, ENO1, ENO1-AS1, LZIC, NMNAT1, AL357140.2, SRM, MTOR, UBIAD1, FBXO6, NECAP2,
CROCCP2, LINC02783, UBR4, EMC1-AS1, MRTO4, EMC1, ENSG00000158747, MICOS10, MICOS10-DT, ENSG00000270136, RPL11, ELOA, LYPLA2, PNRC2, STPG1, MTFR1L, AL020996.1, ZNF593, C1orf232, TMEM222, TRNAU1AP, TAF12, ENSG00000229388, SRSF4, PEF1,
ENSG00000235790, AC114488.3, AL354919.2, TXLNA, RBBP4, TSLIG1, ZSCAN20, AGO3, ADPRS, LSM10, YRDC, C1orf122, SF3A3, UTP11, CAP1, ZMPSTE24, ENSG00000259943, RIMS3, CITED4, PPIH, EBNA1BP2, CFAP57, MIR6733, CCDC24, DMAP1,
RNU5F-1, TMEM69, NSUN4, MOB3C, ATPAF1, TAL1, NRDC, MAGOH, MAGOH-DT, TTC4, TM2D1, ITGB3BP, EFCAB7, LEPR, LEPROT, RABGGTB, SNORD45C, ZZZ3, USP33, IFI44L, SPATA1, GNG5, ZNHIT6, PKN2, PKN2-AS1,
LRRC8B, AL596214.1, RNU4-59P, DIPK1A, DR1, ENSG00000223745, SNX7, ENSG00000280040, SLC35A3, AC118553.1, ENSG00000283761, TAF13, PSRC1, CEPT1, DRAM2, RAP1A, MOV10, PTGFRN, MAN1A2, WDR3, GDAP2, SEC22B, POLR3C, RNF115, NUDT17,
OTUD7B, APH1A, C1orf54, PRPF3, ADAMTSL4, MIR4257, MCL1, LOC107985203, SETDB1, LYSMD1, ENSG00000163156, ZNF687, ZNF687-AS1, C2CD4D, THEM4, ENSG00000238279, SNAPIN, GATAD2B, LOC101928059, SLC39A1, AL358472.4, CREB3L4, AL358472.3, HAX1, AL162591.2,
PYGO2, ENSG00000271380, SLC50A1, DPM3, THBS3-AS1, MIR92B, SCAMP3, RUSC1, RUSC1-AS1, KHDC4, UBQLN4, TSACC, CCT3, MEF2D, GPATCH4, METTL25B, ISG20L2, MRPL24, PRCC, ETV3, IFI16, COPA, NCSTN, USF1, DEDD,
UFC1, ENSG00000289141, AL592295.4, AL592295.5, ATF6, ATF6-DT, UHMK1, ALDH9A1, ENSG00000215838, TMCO1, ENSG00000224358, ENSG00000272205, GPR161, BLZF1, NME7, SLC19A2, Z99572.1, FIRRM, METTL18, PIGC, KLHL20, DARS2, CENPL, ENSG00000270084, RC3H1,
RC3H1-DT, RABGAP1L-DT, CACYBP, LOC105371622, FAM20B, QSOX1, ENSG00000230124, RGS8, DHX9, ENSG00000287808, SMG7, SMG7-AS1, RGL1, ARPC5, TSEN15, IVNS1ABP, ENSG00000273004, NEK7, DDX59, DDX59-AS1, INAVA, RNPEP, ELF3, ENSG00000234678, AL691482.3,
KLHL12, ZC3H11A, ZBED6, PPP1R15B, ENSG00000288934, PIK3C2B, RBBP5, DSTYK, EIF2D, ENSG00000203709, C1orf74, SLC30A1, NEK2, NEK2-DT, NENF, LOC105372906, BATF3, NSL1, TATDN3, RRP15, IARS2, DUSP10, DISP1, TP53BP2, ENSG00000288999,
FBXO28, NVL, LBR, PYCR2, ENSG00000255835, H3-3A, ENSG00000272562, ENSG00000270598, ACBD3, LIN9, COQ8A, ZNF678, JMJD4, SNAP47, ARF1, TRIM17, RNA5SP18, RHOU, SIPA1L2, COA6, COA6-AS1, ENSG00000289057, TOMM20, SNORA14B, RBM34,
ENSG00000289114, ARID4B, GGPS1, TBCE, HEATR1, MTR, HNRNPU, BX323046.1, ZNF670-ZNF695, ZNF670, ZNF496, ZNF496-DT, ENSG00000289728, SH3BP5L, MIR3124, GTPBP4, AL359878.1, WDR37, PFKP, SFMBT2, USP6NL, CDC123, NUDT5, PRPF18, DCLRE1C,
MEIG1, TRDMT1, ARL5B, COMMD3, COMMD3-BMI1, ENSG00000228667, PDSS1, SELENOOLP, ENSG00000279212, MASTL, YME1L1, RAB18, RPL7AP53, BMS1, ZNF485, CAP1P2, DEPP1, BMS1P1, ENSG00000254929, CSTF2T, TFAM, AL133551.1, DDX21, DNAJB12, NUDT13,
ANXA7, PPP3CB, PPP3CB-AS1, BMS1P4-AGAP5, GLUD1P3, BMS1P4, ENSG00000290737, SEC24C, LOC124902453, GHITM, BMPR1A, ENSG00000271880, ENSG00000272734, AL136982.7, ATAD1, CFL1P1, IFIT2, LIPA, IFIT5, EXOC6, SORBS1, TM9SF3, SLC25A28, BLOC1S2, SHOC2,
BBIP1, ZDHHC6, VTI1A, SFXN4, PRDX3, SEC23IP, WDR11, WDR11-DT, ATE1, ENSG00000226864, PLEKHA1, C10orf88, MTG1, BET1L, RIC8A, SIRT3, PSMD13, HRAS, PHRF1, DEAF1, TMEM80, CRACR2B, CHID1, TSSC4, ZNF195,
TRIM21, ENSG00000291144, TRIM5, TRIM22, TAF10, EIF3F, TRIM66, RPL27A, TMEM9B, ENSG00000254860, ZNF143, ZNF143-AS1, CTR9, TSG101, ENSG00000289499, SVIP, AC006299.1, METTL15, DNAJC24, DCDC1, EIF3M, QSER1, HIPK3, ABTB2, TRIM44,
IFTAP, RAG2, ALKBH3, ENSG00000246250, MDK, ZNF408, ARHGAP1, CSTPP1, NR1H3, ACP2, SLC39A13, SLC39A13-AS1, KBTBD4, NDUFS3, SERPING1, ZDHHC5, SELENOH, ENSG00000254732, MRPL16, TMEM138, CYB561A3, TMEM258, FEN1, MIR611, TUT1,
ENSG00000255508, INTS5, UBXN1, BSCL2, POLR2G, PLAAT3, COX8A, ENSG00000256100, TRPT1, NUDT22, FKBP2, LOC114841035, PPP1R14B, PPP1R14B-AS1, PRDX5, TRMT112, CDC42EP2, LOC105369344, ENSG00000277599, ENSG00000289883, ZNRD2, ENSG00000260233, CFL1, FIBP, SART1,
BANF1, EIF1AD, SF3B2, BBS1, UNC93B1, PPP6R3, IGHMBP2, MRPL21, CTTN, ENSG00000246889, NADSYN1, IL18BP, FAM168A, MRPL48, NEU3, RPS3, AP003119.3, CLNS1A, NDUFC2, NDUFC2-KCTD14, ENSG00000254699, ARHGAP42, ARHGAP42-AS1, SLC35F2, SIK2,
DLAT, PIH1D2, NKAPD1, PAFAH1B2, ENSG00000254678, MPZL3, KMT2A, RPS25, TRAPPC4, ENSG00000283704, NECTIN1, ZNF202, ENSG00000290080, FYRD1, SPA17, SIAE, FOXRED1, SRPRA, TIRAP, KDM5A, CCDC77, FBXL14, PARP11, CCND2, ENSG00000285901,
LTBR, NCAPD2, MRPL51, NOP2, ZNF384, ENSG00000289303, LRRC23, ENSG00000111671, RPL13P5, C12orf57, RNU7-1, U47924.2, EMG1, PHB2, ENSG00000290146, LPCAT3, ENSG00000255977, NECAP1, ENSG00000279865, LOC105369728, ENSG00000291107, MAGOHB, MANSC1, CDKN1B, DDX47,
PLBD1, PLBD1-AS1, H4C16, ERP27, PYROXD1, CMAS, CAPRIN2, LINC00941, AC010198.1, IFITM3P2, BICD1, BICD1-AS1, YARS2, AC087588.3, ALG10, ALG10B, ARID2, ENSG00000289229, SCAF11, ENSG00000289046, SLC38A4-AS1, AMIGO2, AC008083.3, SENP1, PFKM,
CCNT1, PRKAG1, BCDIN3D, LARP4, DIP2B, TFCP2, DAZAP2, SLC4A8, GALNT6, MYG1, MYG1-AS1, PCBP2, SMUG1, CD63, CD63-AS1, ZC3H10, SMARCC2, AC073896.4, STAT2, BAZ2A, TSPAN31, LINC03235, RXYLT1, SRGAP1, HMGA2,
LLPH, LLPH-DT, NUP107, LOC100507250, FRS2, CCT2, MIR3913-1, MIR3913-2, ZFC3H1, THAP2, KRR1, BBS10, TMTC2, AC091214.1, AC010201.3, ENSG00000139323, POC1B-GALNT4, MRPL42, SOCS2, SOCS2-AS1, AMDHD1, CCDC38, CDK17, NEDD1, AC007656.2,
DRAM1, UQCC6, TDG, ENSG00000288744, APPL2, AC078874.1, POLR3B, USP30, ALKBH2, KCTD10, UBE3B, C12orf76, OAS1, OAS3, OAS2, FBXW8, PRKAB1, PRKAB1-AS1, MLEC, OASL, ANAPC5, SETD1B, OGFOD2, ABCB9, ENSG00000256028,
ARL6IP4, DDX55, GTF2H3, EIF2B1, ENSG00000250091, PGAM5, GOLGA3, PARP4, RNF6, AL138966.2, RASL11A, POMP, ENSG00000289569, USPL1, HMGB1, N4BP2L2, PDS5B, UFM1, LINC00571, PROSER1, NHLRC3, MRPS31, SUGT1P3, MTRF1, NAA16,
VWA8, VWA8-AS1, SLC25A30, ENSG00000251015, COG3, SUCLA2, NUDT15, ITM2B, RB1, RB1-DT, FNDC3A, PHF11, MRPS31P5, VPS36, ENSG00000250299, ENSG00000273784, SUGT1, SUGT1-DT, TDRD3, DIS3, PIBF1, COMMD6, NDFIP2, NDFIP2-AS1, ENSG00000289878,
DNAJC3, DNAJC3-DT, UGGT2, STK24, ENSG00000224418, TM9SF2, ENSG00000280734, BIVM, ABHD13, LIG4, ING1, LINC01070, TUBGCP3, MCF2L, ENSG00000235280, ENSG00000289354, PCID2, CUL4A, LAMP1, ADPRHL1, CDC16, CHAMP1, PARP2, AL355075.4, RPPH1,
ENSG00000259130, METTL17, ZNF219, AL161668.1, TOX4, RAB2B, METTL3, HAUS4, MIR4707, ENSG00000259132, AJUBA, ENSG00000258457, THTPA, PCK2, NRL, TM9SF1, ENSG00000288820, GMPR2, NEDD8, NEDD8-MDP1, TINF2, ENSG00000289979, NFATC4, CBLN3, SDR39U1,
ENSG00000258744, G2E3, ENSG00000258474, BAZ1A, BAZ1A-AS1, PPP2R3C, PRORP, ENSG00000258790, PSMA6, SLC25A21, SLC25A21-AS1, ENSG00000289903, SEC23A, SEC23A-AS1, PNN, PNN-AS1, MIA2, MIA2-AS1, DORIP1, ENSG00000258633, FKBP3, FANCM, LRR1, RPS29, MAP4K5,
ATL1, PSMC6, CDKN3, SOCS4, WDHD1, MAPK1IP1L, ARID4A, PSMA3-AS1, TIMM9, KIAA0586, MNAT1, PPP2R5E, ENSG00000261242, MTHFD1, ZBTB25, ZBTB1, PLEKHG3, CHURC1-FNTB, CHURC1, MAX, ATP6V1D, EIF2S1, PIGH, ACTN1, ACTN1-DT,
EXD2, SLC39A9, ERH, COX16, ENSG00000258689, DCAF4, RBM25, PSEN1, MIR4505, MIDEAS, COQ6, FAM161B, FCF1, AREL1, DLST, ACYP1, ZC2HC1C, NEK9, AL049780.2, ENSG00000259687, BATF, TMED8, SAMD15, AHSA1, VIPAS39,
SNW1, SLIRP-OT1, CEP128, GALC, PSMC1, NRDE2, CALM1, TC2N, ATXN3, LYSET, MOAP1, ENSG00000259066, UBR7, GON7, AL133467.2, ATG2B, GSKIP, PAPOLA, ENSG00000260806, ENSG00000258982, CINP, TECPR2, CDC42BPB, KLC1, INF2,
ENSG00000279140, CDCA4, TEDC1, CYFIP1, MKRN3, EMC4, NOP10, NUTM1, AQR, TSLIG3B, KNSTRN, KNL1, GCHFR, SPINT1, SPINT1-AS1, NDUFAF1, VPS39, ENSG00000261002, MAPDA, LCMT2, TUBGCP4, ZSCAN29, TP53BP1, SPG11, B2M,
PATL2, BLOC1S6, ENSG00000260170, DUT, DUT-AS1, GALK2, COPS2, ENSG00000259467, DTWD1, FAM227B, GABPB1, ENSG00000244879, GABPB1-IT1, TRPM7, LOC128092252, AP4E1, ENSG00000273674, RSL24D1, LINC03065, MINDY2, MINDY2-DT, PPIB, TRIP4, PDCD7, RNU5B-1,
DPP8, SLC24A1, INTS14, SMAD3, ENSG00000259347, MAP2K5, MAP2K5-DT, FEM1B, ENSG00000260657, THAP10, LRRC49, UBL7, UBL7-DT, ARID3B, CLK3, AC100835.1, FAM219B, MAN2C1, ENSG00000260274, FBXO22, MESD, SEC11A, FANCI, AP3S2, HDDC3,
MEF2A, TM2D3, ENSG00000289028, MRPL28, PIGQ, ENSG00000282907, RHOT2, WDR24, Z92544.2, ANTKMT, UQCC4, MRPS34, EME2, NUBP2, SPSB3, RPS2, ENSG00000255198, ENSG00000255513, SNORA78, TRAF7, SNORD60, SNHG19, ENSG00000281010, ENSG00000215154, LOC652276,
KCTD5, ENSG00000279901, PRSS27, SRRM2, SRRM2-AS1, LOC101929566, HCFC1R1, THOC6, LOC124903629, ZNF205, SLX4, VASN, ENSG00000140650, TMEM186, CPPED1, NDE1, MARF1, MIR484, TMC5-AS1, KNOP1, IQCK, METTL9, MOSMO, AC092119.3, EEF2K,
CDR2, CDR2-DT, PALB2, DCTN5, RBBP6, ZKSCAN2, ZKSCAN2-DT, ATXN2L, AC145285.3, SH2B1, TUFM, AC133550.3, RABEP2, NFATC2IP, KIF22, CDIPT, CDIPTOSP, AC120114.2, SEZ6L2, ASPHD1, HIRIP3, INO80E, PPP4C, CD2BP2, ENSG00000260219,
ZNF48, ZNF771, SEPHS2, ZNF768, ENSG00000278922, ZNF747, ZNF747-DT, ENSG00000261459, ZNF688, AC002310.2, ZNF785, AC093249.2, PHKG2, ZNF629, FBXL19, FBXL19-AS1, ZNF668, ZNF646, KAT8, AC135050.5, RUSF1, RUSF1-DT, ENSG00000260249, LOC388282, USB1,
ZNF319, ENSG00000246898, CIAO2B, CES2, TRADD, FBXL8, E2F4, PLEKHG4, EDC4, AC020978.4, NIP7, COG8, DDX19A, DDX19A-DT, ENSG00000260156, CMTR2, LOC102723786, AP1G1, ATXN1L, MON1B, C16orf46, ENSG00000245059, CMIP, SDR42E1, IRF8,
BANP, ACSF3, ZNF778, ZNF778-DT, CHMP1A, SPATA33, ZNF276, GEMIN4, DBIL5P, OVCA2, AC090617.10, ENSG00000262810, ANKFY1, MYBBP1A, RNF167, SLC25A11, ZFP3, ZFP3-DT, ZNF594, ZNF594-DT, DHX33, ENSG00000262099, XAF1, ACADVL, DLG4,
CLDN7, ENSG00000262302, CD68, MPDU1, MPDU1-AS1, WRAP53, PER1, LINC00324, SCO1, ADPRM, COX10, COX10-DT, PIGL, PEMT, AC020558.1, RAI1, DRG2, TVP23B, AKAP10, DHRS7B, RPS16P8, ENSG00000265453, WSB1, MIR4522, TNFAIP1,
IFT20, POLDIP2, VMA12, ENSG00000258924, PIGS, BLTP2, TEFM, RNF135, AC138207.4, SUZ12, C17orf75, PSMD11, PIGW, MYO19, MRM1, STARD3, ERBB2, PGAP3, KRT10-AS1, EIF1, NKIRAS2, DNAJC7, VPS25, PSME3, RPL27

Transcription factor: STAT1 (signal transducer and activator of transcription 1)
